telomere capping
Homo sapiens, miEAA, miRPathDB GO Biological process mature

microRNAs (4):
hsa-miR-221-3p, hsa-miR-550a-3p, hsa-miR-572, hsa-miR-450a-2-3p
